Set: ADRA1A -> IL6 Production
Species: Homo sapiens
Database: Enrichr library Elsevier Pathway Collection
Set type: genes taking part in a curated pathway
Resource: http://www.transgene.ru/disease-pathways/

Genes (30):
ADRA1A, CREB1, ELK1, FOS, GNA11, GNAQ, IL6, ITPR1, JUN, JUND, MAP2K1, MAP2K2, MAP2K3, MAP2K4, MAP2K6, MAP2K7, MAP3K1, MAPK1, MAPK14, MAPK3, MAPK8, MAPKAPK2, MAPKAPK3, PLCB1, RAF1,
RASGRF1, RASGRP1, RPS6KA5, SRF, STAT3
